microRNA: hsa-miR-148b
Species: Homo sapiens
Database: miRecords validated targets

Validated targets (6):
- ROBO1 (roundabout guidance receptor 1): PMID 21205300
- DNMT1 (DNA methyltransferase 1): PMID 21205300
- NOG (noggin): PMID 21205300
- CCKBR (cholecystokinin B receptor): PMID 21205300
- WNT10B (Wnt family member 10B): PMID 21205300
- DNMT3B (DNA methyltransferase 3 beta): PMID 18367714
